Gene list: MP:0005132 decreased luteinizing hormone level
Species: Mus musculus
Database: Enrichr library MGI Mammalian Phenotype 2017
Set type: genes associated with a phenotype

Genes (11):
- Gabrb1 (gamma-aminobutyric acid type A receptor subunit beta 1)
- Prl (prolactin)
- Insm1 (insulinoma-associated 1)
- Kiss1r (KISS1 receptor)
- Lhx3 (LIM homeobox protein 3)
- Sox2 (SRY (sex determining region Y)-box 2)
- Gnrhr (gonadotropin releasing hormone receptor)
- Prop1 (paired like homeodomain factor 1)
- Gnrh1 (gonadotropin releasing hormone 1)
- Pitx2 (paired-like homeodomain transcription factor 2)
- Nupr1 (nuclear protein transcription regulator 1)
